Organism: Saccharomyces cerevisiae S288C
Source: Alliance of Genome Resources disease annotations
Evidence codes: IEA electronic annotation

Associated genes (1):
- BNI1 (formin BNI1): implicated via orthology, IEA based on DIAPH2 (Hsa)

Disease: primary ovarian insufficiency 2A
A primary ovarian insufficiency that has material basis in mutation in the DIAPH2 gene on chromosome Xq22.
Identifier: DOID:0080858
Synonyms: DIAPH2-RELATED CONDITION; POF2A; premature ovarian failure 2A
Parent terms: is a X-linked dominant disease; is a primary ovarian insufficiency
